GO term: defense response to insect
Species: Drosophila melanogaster
Database: Gene Ontology annotations
Description: A response to protect an organism from a directly detected or perceived external threat from an insect or insects to that organism.
Identifier: GO:0002213
Synonyms: physiological defense response to insect
Parent terms: is a defense response; is a response to other organism
Aspect: biological process
Evidence codes: IDA direct assay; IEP expression pattern; IMP mutant phenotype

Genes annotated directly (9):
- Dro (Drosocin): involved in, IEP PMID:32396065
- CecB (Cecropin B): involved in, IEP PMID:32396065
- N (Notch): involved in, IDA PMID:24318532
- CecA1 (Cecropin A1): involved in, IEP PMID:32396065
- CecA2 (Cecropin A2): involved in, IEP PMID:32396065
- Spn27A (Serpin 27A): involved in, IMP PMID:12408809
- AttB (Attacin-B): involved in, IEP PMID:32396065
- AttA (Attacin-A): involved in, IEP PMID:32396065
- lncRNA:CR43855 (long non-coding RNA:CR43855): involved in, IEP PMID:32396065
